# peroxisomal disease

Organism: Homo sapiens
Source: Harmonizome dataset DISEASES Curated Gene-Disease Association Evidence Scores
Set type: disease
Association: gene-disease associations by integrating evidence from manual literature curation
Measurement: association by literature curation

An inherited metabolic disorder that involves peroxisome malfunction. (Human Disease Ontology, DOID_906)

Genes (17):
- PEX11B (peroxisomal biogenesis factor 11 beta)
- PEX5 (peroxisomal biogenesis factor 5)
- PEX10 (peroxisomal biogenesis factor 10)
- PEX6 (peroxisomal biogenesis factor 6)
- MVK (mevalonate kinase)
- PEX13 (peroxisomal biogenesis factor 13)
- CAT (catalase)
- PEX7 (peroxisomal biogenesis factor 7)
- PEX19 (peroxisomal biogenesis factor 19)
- PEX16 (peroxisomal biogenesis factor 16)
- PEX3 (peroxisomal biogenesis factor 3)
- PEX14 (peroxisomal biogenesis factor 14)
- PEX2 (peroxisomal biogenesis factor 2)
- PHYH (phytanoyl-CoA 2-hydroxylase)
- PEX12 (peroxisomal biogenesis factor 12)
- PEX26 (peroxisomal biogenesis factor 26)
- PEX1 (peroxisomal biogenesis factor 1)
